Organism: Homo sapiens
Source: Enrichr library lncHUB lncRNA Co-Expression
Set type: genes whose expression correlates most with the named gene across public RNA-seq samples
Resource: https://amp.pharm.mssm.edu/lnchub/

Genes (100):
ABL1 APPL1 ARHGAP19-SLIT1 ARIH1 ASB7 ASXL2 ATF7 BICRAL BLTP3A BOD1L1 CCDC27 CCNI CEP295NL CHAMP1 CHD8 CREBBP CRTC3 CYB5R5 DCAF1 DCP1A DET1 DIS3L DPP8 EP300 EPC2
EPG5 ERC1 ERCC4 FBXW8 FEM1B FOXJ2 FOXO3B FYCO1 GEMIN5 GIGYF2 GNL3L GPATCH8 HARBI1 HCFC1 HERC1 HUWE1 INO80 IP6K1 IQGAP1 IREB2 KDM3B MAN2A2 MARF1 MED12 MEF2A
MFAP3 MIDEAS MTCL2 PBRM1 PEAK1 PKD2L2 POLH POM121C PRPF8 RNF111 RNF38 ROCK1 RPRD2 RTL6 SBF2 SF3A1 SIN3A SLC24A1 SLC35E2A SMCR8 SNRNP200 SON SP2 SPEN SRCAP
SSH1 TAF1L TBC1D5 TEAD1 TGFBRAP1 TLN1 TOR1AIP1 TRAF6 TSGA13 TSNAX-DISC1 UBR1 USP8 VEZF1 YLPM1 ZFP91 ZFP91-CNTF ZFYVE26 ZKSCAN8 ZNF592 ZNF609 ZNF619 ZNF699 ZSCAN20 ZSCAN29 ZXDA

Gene set: CRTC3-AS1
